negative regulation of integrin biosynthetic process (GO:0045720)
Homo sapiens, miEAA, GO Annotations indirect mature

microRNAs (113):
hsa-miR-603, hsa-miR-6868-3p, hsa-miR-30c-1-3p, hsa-miR-494-3p, hsa-miR-4700-5p, hsa-miR-3926, hsa-miR-4665-5p, hsa-miR-6780b-5p, hsa-miR-4755-5p, hsa-miR-548c-3p, hsa-miR-4443, hsa-miR-330-5p, hsa-miR-4307, hsa-miR-5586-3p, hsa-miR-34a-5p, hsa-miR-3612, hsa-miR-4725-3p, hsa-miR-147a, hsa-miR-4778-3p, hsa-miR-5698, hsa-miR-4446-5p, hsa-miR-204-5p, hsa-miR-7111-5p, hsa-miR-2467-3p, hsa-miR-4696,
hsa-miR-4271, hsa-miR-31-5p, hsa-miR-660-3p, hsa-miR-205-5p, hsa-miR-2110, hsa-miR-4524a-3p, hsa-miR-297, hsa-miR-5010-5p, hsa-miR-4667-5p, hsa-miR-6867-5p, hsa-miR-548d-3p, hsa-miR-205-3p, hsa-miR-623, hsa-miR-5011-5p, hsa-miR-6870-5p, hsa-miR-488-5p, hsa-miR-6780b-3p, hsa-miR-6786-3p, hsa-miR-637, hsa-miR-361-5p, hsa-miR-552-3p, hsa-miR-6818-5p, hsa-miR-124-3p, hsa-miR-8485, hsa-miR-4668-3p,
hsa-miR-190a-3p, hsa-miR-4524b-3p, hsa-miR-567, hsa-miR-548s, hsa-miR-4252, hsa-miR-1910-3p, hsa-miR-16-2-3p, hsa-miR-3153, hsa-let-7b-5p, hsa-miR-651-3p, hsa-miR-6733-5p, hsa-miR-4723-5p, hsa-miR-548z, hsa-miR-675-3p, hsa-miR-6512-3p, hsa-miR-7106-3p, hsa-miR-6511a-5p, hsa-miR-6878-5p, hsa-miR-4780, hsa-miR-2115-3p, hsa-miR-8089, hsa-miR-6731-5p, hsa-miR-320a-3p, hsa-miR-6720-5p, hsa-miR-5006-3p,
hsa-miR-6849-3p, hsa-miR-7155-5p, hsa-miR-3148, hsa-miR-625-5p, hsa-miR-511-3p, hsa-miR-4693-3p, hsa-miR-3924, hsa-miR-3149, hsa-miR-92a-2-5p, hsa-miR-223-5p, hsa-miR-6809-3p, hsa-miR-6788-5p, hsa-miR-5193, hsa-miR-548h-3p, hsa-miR-1277-5p, hsa-miR-381-3p, hsa-miR-211-5p, hsa-miR-491-5p, hsa-miR-4644, hsa-miR-589-3p, hsa-miR-5010-3p, hsa-miR-548bb-3p, hsa-miR-30c-2-3p, hsa-miR-4691-3p, hsa-miR-335-5p,
hsa-miR-8085, hsa-miR-4525, hsa-miR-8068, hsa-miR-1275, hsa-miR-3160-5p, hsa-miR-195-3p, hsa-miR-6871-5p, hsa-miR-6739-5p, hsa-miR-548ac, hsa-miR-650, hsa-miR-326, hsa-miR-4668-5p, hsa-miR-185-5p
